# double-strand break repair via nonhomologous end joining

Organism: Saccharomyces cerevisiae S288C
Source: Gene Ontology annotations
Aspect: biological process
Evidence codes: IBA biological aspect of ancestor; IDA direct assay; IEA electronic annotation; IGI genetic interaction; IMP mutant phenotype; IPI physical interaction; NAS non-traceable author statement

The repair of a double-strand break in DNA in which the two broken ends are rejoined with little or no sequence complementarity. Information at the DNA ends may be lost due to the modification of broken DNA ends. This term covers instances of separate pathways, called classical (or canonical) and alternative nonhomologous end joining (C-NHEJ and A-NHEJ). These in turn may further branch into sub-pathways, but evidence is still unclear.

Genes annotated directly (33):
- SIN3 (transcriptional regulator SIN3): involved in, IMP PMID:14711989
- MCK1 (serine/threonine/tyrosine protein kinase MCK1): involved in, IMP PMID:12399380
- DNL4 (DNA ligase (ATP) DNL4): involved in, IDA PMID:15342630; IMP PMID:9242411; IBA
- DOA1 (Doa1p): involved in, IMP (part of G1 to G0 transition) PMID:12399380
- RSC1 (RSC subunit protein RSC1): involved in, IPI with MRE11 PMID:15870268; IEA
- POL3 (DNA-directed DNA polymerase delta POL3): involved in, IGI with POL4 PMID:18606574; IMP PMID:18606574
- RAD50 (MRX complex DNA-binding subunit): involved in, IMP PMID:12399380; IMP PMID:31390569; IMP PMID:9501103; IEA
- HUR1 (Hur1p): involved in, IMP PMID:28987344
- PSO2 (DNA cross-link repair protein PSO2): involved in, IBA
- IRC20 (E3 ubiquitin-protein ligase IRC20): involved in, IGI with MRE11 PMID:22367032
- SIR2 (NAD-dependent histone deacetylase SIR2): involved in, IMP PMID:9501103
- YKU70 (ATP-dependent DNA helicase YKU70): involved in, IMP PMID:10908335; NAS PMID:17351632; IMP PMID:9501103; IEA; 1 more
- SRS2 (DNA helicase SRS2): involved in, IDA PMID:10908335
- CDC28 (cyclin-dependent serine/threonine-protein kinase CDC28): involved in, IMP (has input LIF1) PMID:22563681
- POL4 (DNA-directed DNA polymerase IV): involved in, IDA PMID:10438542; IMP PMID:10438542; IDA PMID:15342630; IBA
- NEJ1 (Nej1p): involved in, IMP PMID:11676923; IMP PMID:18245831; IDA PMID:21149442; IMP PMID:31390569; 1 more
- SIR3 (chromatin-silencing protein SIR3): involved in, IMP PMID:9501103
- SIR4 (chromatin-silencing protein SIR4): involved in, IMP PMID:9501103
- FYV6 (Fyv6p): involved in, IMP PMID:12399380
- SUB1 (chromatin-binding transcription coactivator SUB1): involved in, IMP PMID:23554872
- YKU80 (ATP-dependent DNA helicase YKU80): involved in, NAS PMID:17351632; IMP PMID:9501103; IEA; IBA
- TPK1 (cAMP-dependent protein kinase catalytic subunit TPK1): acts upstream of or within, IGI with YKU80 PMID:33008596; IMP PMID:33008596 | involved in, IGI with DUN1, NEJ1, YKU80 PMID:34244791; IMP PMID:34244791
- TPP1 (polynucleotide 3'-phosphatase): involved in, IBA
- RSC2 (Rsc2p): involved in, IPI with MRE11 PMID:15870268; IEA
- POL2 (DNA polymerase epsilon catalytic subunit): involved in, IGI with POL4 PMID:18437220; IGI with DNL4 PMID:18437220; IMP PMID:18437220
- MRE11 (MRX complex nuclease subunit): involved in, IMP PMID:12399380; IMP PMID:9501103; IBA
- LIF1 (Lif1p): involved in, IDA PMID:15342630
- XRS2 (Xrs2p): involved in, IMP PMID:12399380; IMP PMID:27746018; IMP PMID:9501103
- RAD27 (multifunctional nuclease RAD27): involved in, IDA PMID:15342630
- DUN1 (serine/threonine protein kinase DUN1): acts upstream of or within, IGI with TPK1 PMID:34244791; IMP PMID:34244791
- RSC30 (Rsc30p): involved in, IDA PMID:15870268; IMP PMID:15870268
- RSC8 (Rsc8p): involved in, IDA PMID:15870268; IMP PMID:15870268
- VPS75 (Vps75p): involved in, IMP PMID:18036332; IPI with RTT109 PMID:18036332

Complexes and other annotated entities (2):
- DNA ligase IV complex: involved in, IDA PMID:15342630
- Ku70:Ku80 complex: involved in, NAS PMID:17351632

Further genes annotated to more specific terms (2):
RAD9, YMR114C

Identifier: GO:0006303
Synonyms: NHEJ
Parent terms: is a double-strand break repair
Child terms with annotated genes: double-strand break repair via classical nonhomologous end joining (2); double-strand break repair via alternative nonhomologous end joining (1)
